Disease: pertussis
Species: Rattus norvegicus
Database: Rat Genome Database disease ontology annotations
Description: A commensal bacterial infectious disease that results in inflammation located in respiratory tract, has material basis in Bordetella pertussis, or has material basis in Bordetella parapertussis, which produce toxins that paralyze the cilia of the respiratory epithelial cells. The infection is characterized by a prolonged, high-pitched, deeply indrawn breath (whoop).
Identifier: DOID:1116
Synonyms: pertusses; respiratory Bordetella pertussis infection; WC - whooping cough; whooping cough
Parent terms: is a commensal bacterial infectious disease; is a Bordetella Infections; is a Respiratory Tract Infections
Evidence codes: ISO sequence orthology

Genes annotated directly (1):
- Spink1 (serine peptidase inhibitor, Kazal type 1): ISO from ClinVar PMID:10691414
